CUGGACU
Sus scrofa, miEAA, miRBase Seed family mature

microRNAs (2):
- ssc-miR-378b-3p
- ssc-miR-378
